Angioimmunoblastic lymphadenopathy with dysproteinemia
Homo sapiens, Enrichr library Rare Diseases GeneRIF Gene Lists

Set type: genes associated with a disease
Resource: https://www.ncbi.nlm.nih.gov/gene/about-generif

Genes (25):
- BCL2 (BCL2 apoptosis regulator)
- BCL6 (BCL6 transcription repressor)
- CCL17 (C-C motif chemokine ligand 17)
- CD200 (CD200 molecule)
- CXCL13 (C-X-C motif chemokine ligand 13)
- ENG (endoglin)
- ICOS (inducible T cell costimulator)
- IDH2 (isocitrate dehydrogenase (NADP(+)) 2)
- IL2RA (interleukin 2 receptor subunit alpha)
- IL5 (interleukin 5)
- IRF4 (interferon regulatory factor 4)
- ITK (IL2 inducible T cell kinase)
- MAF (MAF bZIP transcription factor)
- MAPK1 (mitogen-activated protein kinase 1)
- MME (membrane metalloendopeptidase)
- PDCD1 (programmed cell death 1)
- PDCD1LG2 (programmed cell death 1 ligand 2)
- RHOA (ras homolog family member A)
- SIRT1 (sirtuin 1)
- SYK (spleen associated tyrosine kinase)
- TBX21 (T-box transcription factor 21)
- TET2 (tet methylcytosine dioxygenase 2)
- TNFRSF8 (TNF receptor superfamily member 8)
- TUBB3 (tubulin beta 3 class III)
- VEGFC (vascular endothelial growth factor C)
